Organism: Macaca mulatta
Source: Gene Ontology annotations
Aspect: molecular function
Evidence codes: IEA electronic annotation

Genes annotated directly (1):
- ITPR1 (inositol 1,4,5-trisphosphate receptor type 1): enables, IEA

GO term: inositol 1,4,5-trisphosphate receptor activity involved in regulation of postsynaptic cytosolic calcium levels
Any inositol 1,4,5-trisphosphate receptor activity that is involved in regulation of postsynaptic cytosolic calcium ion concentration.
Identifier: GO:0098695
Synonyms: IP3 receptor activity involved in regulation of postsynaptic cytosolic calcium levels
Parent terms: is a inositol 1,4,5-trisphosphate-gated calcium channel activity
